Set: Dopa-Responsive Dystonia
Species: Homo sapiens
Database: Harmonizome dataset DisGeNET Gene-Disease Associations
Link: https://www.disgenet.org/browser/0/1/0/C1851920
Set type: disease
Association: gene-disease associations curated from genetic association studies
Measurement: genetic association by data aggregation from genome-wide association and other genetic association studies

Genes (26):
ATM, ATXN3, CIT, CTSC, DDC, DRD2, DRD3, GCH1, GNAL, HPD, KLK3, MTG1, NIF3L1, NPEPPS, PAH, PLAG1, PRKN, PROS1, PSAT1, SGCE, SLC18A2, SLC6A3, SOX6, SPR, TH,
TOR1A
